# Gait, Unsteady

Organism: Homo sapiens
Source: Harmonizome dataset DisGeNET Gene-Phenotype Associations
Set type: phenotype
Association: gene-phenotype associations curated from genetic association studies
Measurement: genetic association by data aggregation from genome-wide association and other genetic association studies

Genes (142):
- YWHAG (tyrosine 3-monooxygenase/tryptophan 5-monooxygenase activation protein gamma)
- HERC2 (HECT and RLD domain containing E3 ubiquitin protein ligase 2)
- STAG2 (STAG2 cohesin complex component)
- GABRB2 (gamma-aminobutyric acid type A receptor subunit beta2)
- PMP22 (peripheral myelin protein 22)
- PDHX (pyruvate dehydrogenase complex component X)
- RUBCN (rubicon autophagy regulator)
- RAB11B (RAB11B, member RAS oncogene family)
- PDE10A (phosphodiesterase 10A)
- EIF2B1 (eukaryotic translation initiation factor 2B subunit alpha)
- SHANK3 (SH3 and multiple ankyrin repeat domains 3)
- SYNGAP1 (synaptic Ras GTPase activating protein 1)
- ATXN8 (ataxin 8)
- VPS13B (vacuolar protein sorting 13 homolog B)
- UBA5 (ubiquitin like modifier activating enzyme 5)
- CNKSR2 (connector enhancer of kinase suppressor of Ras 2)
- JMJD8 (jumonji domain containing 8)
- PRNP (prion protein (Kanno blood group))
- ALDH18A1 (aldehyde dehydrogenase 18 family member A1)
- SLC1A2 (solute carrier family 1 member 2)
- FGF12 (fibroblast growth factor 12)
- PMPCA (peptidase, mitochondrial processing subunit alpha)
- EIF2B3 (eukaryotic translation initiation factor 2B subunit gamma)
- DDHD1 (DDHD domain containing 1)
- RNASEH1 (ribonuclease H1)
- CIZ1 (CDKN1A interacting zinc finger protein 1)
- PNPO (pyridoxamine 5'-phosphate oxidase)
- SCN8A (sodium voltage-gated channel alpha subunit 8)
- STUB1 (STIP1 homology and U-box containing protein 1)
- DARS2 (aspartyl-tRNA synthetase 2, mitochondrial)
- GABRG2 (gamma-aminobutyric acid type A receptor subunit gamma2)
- CAMTA1 (calmodulin binding transcription activator 1)
- KIF1A (kinesin family member 1A)
- MATR3 (matrin 3)
- ATP6V1A (ATPase H+ transporting V1 subunit A)
- HGSNAT (heparan-alpha-glucosaminide N-acetyltransferase)
- ATXN10 (ataxin 10)
- CRAT (carnitine O-acetyltransferase)
- MAST1 (microtubule associated serine/threonine kinase 1)
- CLTC (clathrin heavy chain)
- PAK1 (p21 (RAC1) activated kinase 1)
- CACNA1A (calcium voltage-gated channel subunit alpha1 A)
- KCNB1 (potassium voltage-gated channel subfamily B member 1)
- CLCN4 (Cl-/H+ antiporter 4)
- ARV1 (ARV1 fatty acid homeostasis modulator)
- SYT14 (synaptotagmin 14)
- SOX11 (SRY-box transcription factor 11)
- CACNA1G (calcium voltage-gated channel subunit alpha1 G)
- MAPK8IP3 (mitogen-activated protein kinase 8 interacting protein 3)
- ASPNAT (aspartate N-acetyltransferase)
- AARS1 (alanyl-tRNA synthetase 1)
- PEX2 (peroxisomal biogenesis factor 2)
- NTRK2 (neurotrophic receptor tyrosine kinase 2)
- MAPT (microtubule associated protein tau)
- DAB1 (DAB adaptor protein 1)
- EIF2B5 (eukaryotic translation initiation factor 2B subunit epsilon)
- MCM3AP (minichromosome maintenance complex component 3 associated protein)
- PTPRQ (protein tyrosine phosphatase receptor type Q)
- MIPEP (mitochondrial intermediate peptidase)
- GARS1 (glycyl-tRNA synthetase 1)
- EP300 (EP300 lysine acetyltransferase)
- CHD3 (chromodomain helicase DNA binding protein 3)
- TPI1 (triosephosphate isomerase 1)
- SCN2A (sodium voltage-gated channel alpha subunit 2)
- GJB2 (gap junction protein beta 2)
- ATP7A (ATPase copper transporting alpha)
- PCNA (proliferating cell nuclear antigen)
- ATP6AP2 (ATPase H+ transporting accessory protein 2)
- CCDC88C (coiled-coil and HOOK domain protein 88C)
- DCPS (decapping enzyme, scavenger)
- REEP1 (receptor accessory protein 1)
- WWOX (WW domain containing oxidoreductase)
- EEF1A2 (eukaryotic translation elongation factor 1 alpha 2)
- SPG7 (SPG7 matrix AAA peptidase subunit, paraplegin)
- NUS1 (NUS1 dehydrodolichyl diphosphate synthase subunit)
- AIFM1 (apoptosis inducing factor mitochondria associated 1)
- DNM1 (dynamin 1)
- GJB1 (gap junction protein beta 1)
- BSCL2 (BSCL2 lipid droplet biogenesis associated, seipin)
- SCN3A (sodium voltage-gated channel alpha subunit 3)
- CWF19L1 (CWF19 like cell cycle control factor 1)
- KDM5B (lysine demethylase 5B)
- P4HTM (prolyl 4-hydroxylase, transmembrane)
- MTFMT (mitochondrial methionyl-tRNA formyltransferase)
- PARS2 (prolyl-tRNA synthetase 2, mitochondrial)
- DAG1 (dystroglycan 1)
- VAC14 (VAC14 component of PIKFYVE complex)
- DDX6 (DEAD-box helicase 6)
- KCNQ5 (potassium voltage-gated channel subfamily Q member 5)
- GAN (gigaxonin)
- SACS (sacsin molecular chaperone)
- AP3B2 (adaptor related protein complex 3 subunit beta 2)
- HTT (huntingtin)
- DHX30 (DExH-box helicase 30)
- SUCLG1 (succinate-CoA ligase GDP/ADP-forming subunit alpha)
- KCNA2 (potassium voltage-gated channel subfamily A member 2)
- PRKRA (protein activator of interferon induced protein kinase EIF2AK2)
- MME (membrane metalloendopeptidase)
- CYP2U1 (cytochrome P450 family 2 subfamily U member 1)
- SAMD9L (sterile alpha motif domain containing 9 like)
- CYFIP2 (cytoplasmic FMR1 interacting protein 2)
- EIF2B2 (eukaryotic translation initiation factor 2B subunit beta)
- ACTL6B (actin like 6B)
- STXBP1 (syntaxin binding protein 1)
- ATP1A3 (ATPase Na+/K+ transporting subunit alpha 3)
- HACE1 (HECT domain and ankyrin repeat containing E3 ubiquitin protein ligase 1)
- GRIN2D (glutamate ionotropic receptor NMDA type subunit 2D)
- TRPC3 (transient receptor potential cation channel subfamily C member 3)
- ZSWIM6 (zinc finger SWIM-type containing 6)
- DPM3 (dolichyl-phosphate mannosyltransferase subunit 3, regulatory)
- CREBBP (CREB binding lysine acetyltransferase)
- DHPS (deoxyhypusine synthase)
- TTC19 (tetratricopeptide repeat domain 19)
- SOD1 (superoxide dismutase 1)
- CAPN1 (calpain 1)
- PACS1 (phosphofurin acidic cluster sorting protein 1)
- PLA2G6 (phospholipase A2 group VI)
- EIF2B4 (eukaryotic translation initiation factor 2B subunit delta)
- ATP2B3 (ATPase plasma membrane Ca2+ transporting 3)
- MSL3 (MSL complex subunit 3)
- GLRX5 (glutaredoxin 5)
- HCN1 (hyperpolarization activated cyclic nucleotide gated potassium channel 1)
- BCL11B (BCL11 transcription factor B)
- SGCA (sarcoglycan alpha)
- OPA3 (outer mitochondrial membrane lipid metabolism regulator OPA3)
- VWA3B (von Willebrand factor A domain containing 3B)
- TRAK1 (trafficking kinesin protein 1)
- SLC13A5 (solute carrier family 13 member 5)
- SMS (spermine synthase)
- PPP2R2B (protein phosphatase 2 regulatory subunit Bbeta)
- PPP3CA (protein phosphatase 3 catalytic subunit alpha)
- L1CAM (L1 cell adhesion molecule)
- ADSS1 (adenylosuccinate synthase 1)
- XRCC1 (X-ray repair cross complementing 1)
- KIF1C (kinesin family member 1C)
- CACNA1B (calcium voltage-gated channel subunit alpha1 B)
- SZT2 (SZT2 subunit of KICSTOR complex)
- EXT2 (exostosin glycosyltransferase 2)
- SYNJ1 (synaptojanin 1)
- DHDDS (dehydrodolichyl diphosphate synthase subunit)
- NECAP1 (NECAP endocytosis associated 1)
- MGAT2 (alpha-1,6-mannosyl-glycoprotein 2-beta-N-acetylglucosaminyltransferase)

Link: https://www.disgenet.org/browser/0/1/0/C0231686
